# congenital nystagmus 6

Organism: Mus musculus
Source: Alliance of Genome Resources disease annotations
Evidence codes: IEA electronic annotation

A congenital nystagmus that has material basis in hemizygous of homoxygous mutation in the GPR143 gene on chromosome Xp22.2.

Associated genes (1):
- Gpr143 (G protein-coupled receptor 143): implicated via orthology, IEA based on GPR143 (Hsa)

Identifier: DOID:0111795
Synonyms: congenital nystagmus 6, X-linked; NYS6
Parent terms: is a congenital nystagmus
